Organism: Mus musculus
Source: Gene Ontology annotations
Aspect: biological process
Evidence codes: IEA electronic annotation; ISO sequence orthology

Genes annotated directly (2):
- Ada (adenosine deaminase): involved in, ISO
- Eif2ak2 (eukaryotic translation initiation factor 2-alpha kinase 2): involved in, ISO

Genes annotated directly: involved in, IEA (8):
Srsf2 Gpx1 Cat Gstt1 Becn1 Lep Alad Ccnd1

Further genes annotated to more specific terms (1):
- Col1a1 (collagen, type I, alpha 1)

GO term: response to vitamin E
Any process that results in a change in state or activity of a cell or an organism (in terms of movement, secretion, enzyme production, gene expression, etc.) as a result of a vitamin E stimulus.
Identifier: GO:0033197
Parent terms: is a response to vitamin; is a response to oxygen-containing compound
Child terms with annotated genes: cellular response to vitamin E (1)
